# hsa-miR-1245b-5p

Organism: Homo sapiens
Source: Harmonizome dataset TargetScan Predicted Nonconserved microRNA Targets
Set type: microRNA
Association: target gene-microRNA associations predicted using nonconserved miRNA seed sequences
Measurement: association by computational motif search

Genes (280):
NR3C1 GJB2 SMARCC1 KRCC1 UBR5 CTSO TMPRSS3 LRTOMT SANBR PRKCI SLC12A6 CLEC5A IL17B WDR87 SORL1 FERMT2 SLC7A10 AXL SLC17A5 PHC3 ZNF555 ABCE1 ENSA NXPH4 SLC29A3
FUCA2 CALD1 BTBD1 RUMY4 ARHGAP6 MMP19 RUMY2 RUMY1 ZNF571 OLFM3 AHCYL1 GABRA1 APOL6 SEMA6C SENP8 CPA6 ABCD2 ZNF773 PTAR1 ZMYND15 EIF3J ZNF22 RAP1B APBB3 ADAT2
NMNAT1 THRSP MYO16 ZNF419 ZNF416 NDUFA10 MACC1 UPB1 MED4 INKA2 DNER RBM24 CTDSP2 OR51E1 SCG2 IL1RAP DTHD1 SNX19 SRY RASSF5 ZNF283 ZNF530 C11orf87 SOCS5 SFRP5
SRPRA CTC1 HSD17B4 NT5DC1 PAN3 SPANXN1 TDP1 DUSP3 FAXDC2 DOCK9 GAREM1 PHETA1 PIAS3 KDM1B GON7 PBRM1 ZNF684 GOT2 KIFBP SYCE1 RPL39 YPEL5 C3orf18 SULF1 ZNF671
ANOS1 SEH1L DNASE2B PIGU DEDD2 ZXDB H2AJ EIF4A2 SLC24A1 GJB7 TPD52L3 CLDN12 ZFYVE27 WDR86 TMEM236 GNG12 MMADHC WDFY3 EMP2 ZNF586 STK38L PLSCR1 PIGN MED13L VTCN1
FANCF PPM1B VPS4B MAGEB2 DIRAS3 ZNF780B LMO3 LRBA GABRG1 VPS13B RUFY2 TBCEL BNIPL SLC22A5 MS4A3 ZNF304 FGF5 AKNA CPT1A ZNF763 PRH2 MEP1A KCNIP4 SPCS3 CARMIL1
CEP162 NEMP2 BNIP5 BCAT1 SPARC RDH10 PPP2R1B OMD DDI1 SGCD SMPD3 PLA2G2F YTHDC2 KCNK13 GDI2 SLC25A34 UBE2Q2 CFAP184 ZNF367 ZNF470 ST3GAL4 CUL2 PURG MSANTD3 UBASH3B
HOXD13 FBLN5 TDRD9 SMIM8 SUSD6 BCR IDI1 ZNF587 JMY SLC34A1 GTF2IRD1 KLRG1 CCDC14 SMIM19 MPIG6B KRR1 SEC14L2 ZNF257 EYA1 ST6GALNAC3 ATAD1 EEF1AKMT2 ARL15 EDAR ZNF568
CEP152 PLA2G3 ZNF552 CD2AP EXOC7 SLCO1B1 CLPS OGFR CHCHD4 GATA6 DIMT1 PTGS1 DNAJC6 RPN1 KCTD2 MAOA RNF24 FGB SEPSECS MMP20 GOLPH3 RAB39B METTL6 ANLN PHACTR2
CENPA SLC4A1 RPL27A RHCE VRK3 OSBPL9 RFK RPRD1A RHD SNRPE ESCO1 RAB38 UPF2 FCAMR SLC7A6 IFIT1B C15orf61 ZWINT VEGFC TRPM6 SELENOS TRAF6 FAM53A PRPS2 TMEM119
KCNK2 PI4K2B KLHL29 UBE2O ZNF783 SLC6A15 KIF24 GPR158 POLH ELF2 FYRD1 PHF8 ZNF154 VPS13C ZNF780A CWF19L2 PAK5 ARHGEF38 NOX4 TLR3 MCMDC2 TMEM51 ROM1 C10orf95 ZIM2
NEMP1 CA5B MAP3K21 EEF1A1 IKBIP

Link: http://www.targetscan.org/cgi-bin/targetscan/vert_70/targetscan.cgi?mirg=hsa-miR-1245b-5p
